TG(18:1(11Z)/22:1(13Z)/24:1(15Z))
Homo sapiens, Harmonizome dataset HMDB Metabolites of Enzymes

Link: http://www.hmdb.ca/metabolites/HMDB49350
Set type: metabolite
Association: protein-metabolite associations by manual literature curation
Measurement: association by literature curation

Genes (34):
- APOA1 (apolipoprotein A1)
- APOA4 (apolipoprotein A4)
- APOA5 (apolipoprotein A5)
- APOB (apolipoprotein B)
- APOC3 (apolipoprotein C3)
- APOE (apolipoprotein E)
- CD36 (CD36 molecule (CD36 blood group))
- CEL (carboxyl ester lipase)
- CES1 (carboxylesterase 1)
- CETP (cholesteryl ester transfer protein)
- CPT1A (carnitine palmitoyltransferase 1A)
- CPT1B (carnitine palmitoyltransferase 1B)
- CPT2 (carnitine palmitoyltransferase 2)
- DGAT1 (diacylglycerol O-acyltransferase 1)
- DGAT2 (diacylglycerol O-acyltransferase 2)
- LIPA (lipase A, lysosomal acid type)
- LIPC (lipase C, hepatic type)
- LIPE (lipase E, hormone sensitive type)
- LIPF (lipase F, gastric type)
- LIPG (lipase G, endothelial type)
- LPL (lipoprotein lipase)
- MGLL (monoglyceride lipase)
- MOGAT1 (monoacylglycerol O-acyltransferase 1)
- MOGAT2 (monoacylglycerol O-acyltransferase 2)
- MOGAT3 (monoacylglycerol O-acyltransferase 3)
- MTTP (microsomal triglyceride transfer protein)
- P4HB (prolyl 4-hydroxylase subunit beta)
- PLB1 (phospholipase B1)
- PNLIP (pancreatic lipase)
- PNLIPRP1 (pancreatic lipase related protein 1)
- PNLIPRP2 (pancreatic lipase related protein 2 (gene/pseudogene))
- PNPLA3 (patatin like domain 3, 1-acylglycerol-3-phosphate O-acyltransferase)
- PNPLA4 (patatin like domain 4, phospholipase and triacylglycerol lipase)
- SLC27A1 (solute carrier family 27 member 1)
